Organism: Homo sapiens
Source: ChEA3 tissue library, skin
Content: genes co-expressed with the factor in samples of this tissue

Co-expressed genes (299):
SYTL5, NBPF5P, RP11-467M13.3, COL19A1, RP11-601H16.1, OR10D3, TUBB8P1, MYH13, OR8G2P, RP11-42L13.3, CTD-2269E23.3, SUCLA2P2, EIF3FP1, AC000374.1, PES1P1, RP11-236F9.2, RP11-381O7.3, MYH4, RP13-492C18.2, RP11-335E8.1, FP325317.1, RP11-275A14.1, RP11-299H22.3, ATXN3L, AC073091.2,
GS1-600G8.4, RP11-378I6.3, SRSF1P1, OR51I1, OR8D1, OR8G1, OR8B4, SLC5A3, SALL4P1, RP11-574E24.3, RP11-460N11.2, OR8X1P, OR8G3, RPL32P14, OR8B10P, PPFIBP1, AC104389.31, GOLGA2P11, OR8D2, OGT, OR8B2, AC009310.1, TPTE, OR51Q1, OR8B8,
OR52D1, RP11-419C19.1, PHACTR2P1, AKAP8P1, OR51B2, MYH1, WI2-88277B6.1, RP11-378I6.2, CTD-2269E23.2, OR51M1, RP11-697E23.1, AL121578.5, DMRTA1, H2AP, ALK, OR51B6, OR8B6P, RPP40P1, MED15P1, RP13-146A14.1, BAGE2, RP11-536C10.10, OR51B3P, BNIP3P4, PCDHA8,
OR51I2, DUXAP9, AQP7P1, PMPCAP1, OR8C1P, PCDHA3, POTEE, ANKRD30A, POTEG, AGMO, OR51B8P, MTAP, RP11-419C19.3, OR8A2P, ZNF355P, OR51J1, MED15P7, ACTBL2, MMP16, SLC26A2, GAMTP2, POTEI, CCDC144NL, SUCLG2P4, RYR2,
AL121578.7, WDR27, FOXR2, NF1P6, SLITRK5, ACP6, NFYAP1, AACSP1, GTF2IP13, RP11-702C7.1, OR51A10P, EYA4, OR8B9P, PCDHA7, TUFMP1, TMPRSS5, LA16C-3G11.7, DPY19L3, SLC25A24P1, MEOX2, RAC1P9, SPATA31C2, AL356585.1, AL356585.2, MYSM1,
SMG1P5, OR8B1P, E2F6P3, TFAP2B, INPP5F, MZF1, SORCS1, UHRF2, BIRC6, AC136616.1, AC098826.5, CENPIP1, BX004987.1, BMS1P22, AC012512.1, AQP7P2, MOSMO, RP11-262H14.5, RP11-498E11.2, GRAMD4P2, SLC6A10P, PCDHA2, RP11-1415C14.3, CHRM3, ITGB3,
AQP7, AP000769.1, RP11-454P7.1, NBPF4, TXNL1P1, NF1P8, ABCC6P1, RP11-345K9.3, AC002075.3, PHB2, RP4-789D17.4, MORC4, POLR2J2, CCDC144BP, RP11-536C10.26, MS4A13, CTD-2134P3.2, OR8Q1P, PHF2P2, OR51K1P, FAR2P1, PCDHA10, FAR2P4, RP11-124L9.2, AL589743.1,
TMTC2, OR3D1P, POTEH, OR6L2P, SNX18P12, SPICE1, DNM1, EPHA3, HGF, CREBZF, VENTXP3, SLC16A6P1, COL9A3, NPAS2, GRAMD1B, DYNC2H1, IGKV1OR-3, COA1, RP11-42L13.2, SH3TC2, BMS1P13, SHROOM4, KCNV2, MELTF, HERC2P2,
OR13G1, OR51B5, ERBB3, RP11-848G14.5, TRPM3, AL050303.11, CSPG4, THADA, GRIA2, AP000705.6, MOCOS, RP11-419L9.1, ANKRD18A, SNX18P3, DPPA3P3, BICD1, RP11-1023L17.2, NSUN5P1, ZFPM2, PCDHA6, RP11-373A6.1, ITGA10, BX072566.1, RBM39, GOLGA8A,
POU2F1, RP11-167P23.4, TBX10, CH17-38B12.4, DCAF8, RP11-15J10.8, TP53TG3HP, UGGT2, RP11-313J2.1, RP11-344E13.1, SRGAP2, FAR2P2, FAM186B, ADAM22, PRKDC, DOCK4, CCDC14, ZNF780B, RP11-366M4.14, NTN3, NBEA, VN1R53P, ITGA1, HERC2P10, ART3,
TAS2R3, DNHD1, UBR4, WASH5P, RHPN1, PCDHA5, OR8B3, CDRT15P5, PCDHA9, SLC25A24P2, CEMIP2, GS1-541M1.2, OR5AW1P, CLPSL1, DNM3, PDCD11, NF1P7, RGPD2, ZNF75BP, CYCSP6, OR51AB1P, RP11-59D5__B.3, PDZD9, RP11-288C17.1, OR8G5,
USP34, KRT8P4, FAM241A, AC087499.5, URB1, LUC7L3, DCAF16, ERVW-1, ADGRV1, PHB1P13, KHDC4, NF1, VN1R66P, NR2C2, TMEM161B, GRM8, FNBP4, RP13-492C18.1, CTB-118P15.3, RPL32P3, KDM4C, GLYCAM1, SREK1, UBE2V1P12

Transcription factor: SOX5 (SRY-box transcription factor 5)
